Organism: Sus scrofa
Source: Gene Ontology annotations
Aspect: biological process
Evidence codes: IBA biological aspect of ancestor

Genes annotated directly (2):
- PPARA (peroxisome proliferator activated receptor alpha): involved in, IBA
- PPARD (peroxisome proliferator activated receptor delta): involved in, IBA

Further genes annotated to more specific terms (23):
APOA4 ABCD2 SIRT2 IRS1 PTGS2 ELOVL5 SLC45A3 GPIHBP1 CD74 MLYCD KAT2B APOA5 INS IRS2 PPARG TWIST1 ABCD1 MID1IP1 PLA2G3 MLXIPL PLAA LPGAT1 KLHL25

GO term: positive regulation of fatty acid metabolic process
Any process that activates or increases the frequency, rate or extent of the chemical reactions and pathways involving fatty acids.
Identifier: GO:0045923
Synonyms: positive regulation of fatty acid metabolism; up regulation of fatty acid metabolic process; up-regulation of fatty acid metabolic process; upregulation of fatty acid metabolic process
Parent terms: is a regulation of fatty acid metabolic process; is a positive regulation of lipid metabolic process; is a positive regulation of small molecule metabolic process
Regulates: positively regulates fatty acid metabolic process
Child terms with annotated genes: positive regulation of fatty acid biosynthetic process (18); positive regulation of fatty acid oxidation (8)
